Organism: Caenorhabditis elegans
Source: Gene Ontology annotations
Aspect: molecular function
Evidence codes: IBA biological aspect of ancestor

Genes annotated directly (2):
- bli-3: enables, IBA
- duox-2: enables, IBA

GO term: superoxide-generating NAD(P)H oxidase activity
Catalysis of the reaction: NAD(P)H + O2 = NAD(P)H + O2-.
Identifier: GO:0016175
Parent terms: is a oxidoreductase activity, acting on NAD(P)H, oxygen as acceptor
